Relations of Homo sapiens CFAP157 in curated interaction databases, through Pathway Commons

CFAP157 interacts with CUL4B (IntAct/BioGRID) [PMID 21145461]; FOXO1 (BioGRID) [PMID 36964488]; GOLGB1 (IntAct/BioGRID) [PMID 30021884].